Disease: eyelid disease
Species: Saccharomyces cerevisiae S288C
Database: Alliance of Genome Resources disease annotations
Description: An adnexa disease that is located in the eyelid.
Identifier: DOID:530
Synonyms: eyelid diseases
Parent terms: is a skin disease; is a eye disease
Child terms with annotated genes: ptosis (5); blepharophimosis (4); vitreous disease (2)
Evidence codes: IEA electronic annotation

Associated genes (1):
- FKH1 (forkhead family transcription factor FKH1): implicated via orthology, IEA based on FOXC2 (Hsa)

Further genes annotated to more specific terms (9):
- SAS3 (histone acetyltransferase)
- HCM1 (Hcm1p)
- CTA1 (catalase A)
- HUL5 (ubiquitin-ubiquitin ligase HUL5)
- CTT1 (catalase T)
- NTE1 (lysophospholipase)
- ACT1 (actin)
- TUB2 (beta-tubulin)
- STH1 (RSC chromatin remodeling complex ATPase subunit STH1)
